# cellular response to testosterone stimulus

Organism: Homo sapiens
Source: miEAA, miRPathDB GO Biological process mature

microRNAs (4):
hsa-miR-200c-3p, hsa-miR-200b-3p, hsa-miR-205-5p, hsa-miR-138-5p
